Set: Dichlorvos
Species: Homo sapiens
Database: Harmonizome dataset CTD Gene-Chemical Interactions
Description: An alkenyl phosphate that is the 2,2-dichloroethenyl ester of dimethyl phosphate. (Chemical Entities of Biological Interest Ontology, CHEBI_34690)
Link: http://ctdbase.org/detail.go?type=chem&acc=D004006
Set type: chemical
Association: gene-chemical associations by manual literature curation
Measurement: association by literature curation

Genes (61):
ACHE ALB APEH APP AR BAX BCHE CASP3 CASP9 CAT CHAT CHRM1 CHRM2 CHRM3 CHRNA4 CHRNB2 CNR1 CREB1 CYBB CYCS DBH DRD2 ESR1 FAS GCK
GNLY GSR GYS2 GZMA GZMB GZMK HDC HK1 IFNG IL1B IL2 IL6 ITGAM LCAT LPL MAOA MAOB MAP2 NCEH1 NFE2L2 NOS2 PNPLA6 POMC PON1 PRF1
PYGB PYGL SNCA SOD2 TAT TF TH TNF TUBB UGP2 XAB2
